lipid droplet fusion
Rattus norvegicus, Gene Ontology annotations

The process by which a single lipid droplet is created from the fusion of two or more lipid droplets.

Identifier: GO:0160077
Parent terms: is a lipid droplet organization; is a organelle fusion
Aspect: biological process
Evidence codes: IBA biological aspect of ancestor; IEA electronic annotation; ISO sequence orthology; ISS sequence or structural similarity

Genes annotated directly (5):
- Cidea (cell death-inducing DFFA-like effector a): involved in, IEA; ISO
- Cideb (cell death-inducing DFFA-like effector b): involved in, IBA; IEA; ISO
- Cidec (cell death-inducing DFFA-like effector c): involved in, ISS; IBA; IEA; ISO
- Ldah (lipid droplet associated hydrolase): acts upstream of positive effect, ISS (happens during cellular response to oleic acid); ISO | involved in, ISS; IEA; ISO
- Pnpla2 (patatin like domain 2, triacylglycerol lipase): acts upstream of negative effect, ISS; ISO
